# Aichi virus 1 VP1

Organism: Homo sapiens
Source: Enrichr library Virus-Host PPI P-HIPSTer 2020
Set type: human proteins that interact, or are predicted to interact, with a virus or viral protein
Resource: http://phipster.org/

Genes (12):
SRC STAT1 VCAM1 FN1 GRB2 ACBD3 STAT3 ELAVL1 EP300 UBC NPM1 BRCA1
